Organism: Homo sapiens
Source: Enrichr library PFOCR Pathways 2023
Set type: genes read from a pathway figure of a published paper
Resource: https://pfocr.wikipathways.org/

Genes (9):
- CLOCK (clock circadian regulator)
- CRY1 (cryptochrome circadian regulator 1)
- CRY2 (cryptochrome circadian regulator 2)
- NAMPT (nicotinamide phosphoribosyltransferase)
- NPAS2 (neuronal PAS domain protein 2)
- PDE1B (phosphodiesterase 1B)
- PER1 (period circadian regulator 1)
- PER2 (period circadian regulator 2)
- PER3 (period circadian regulator 3)

Set: PMC4038991 F4
Study: PMC4038991
